Organism: Mus musculus
Source: Mouse Genome Informatics, Mammalian Phenotype annotations of single-gene genotypes

Genes whose perturbation gives this phenotype (5):
- Col1a1 (collagen, type I, alpha 1): Col1a1<tm1(tetO-Lin28a)Gqda>/Col1a1<+> PMID:20512147
- Edaradd (EDAR associated via death domain): Edaradd<cr-2Btlr>/Edaradd<cr-2Btlr>
- Gsdma3 (gasdermin A3): Gsdma3<M1Btlr>/Gsdma3<+>; Gsdma3<M1Btlr>/Gsdma3<M1Btlr>
- Kmt2a (lysine (K)-specific methyltransferase 2A): Kmt2a<tm1(AFF1)Ksy>/Kmt2a<+> PMID:16551973; Kmt2a<tm2(MLLT3)Thr>/Kmt2a<tm2(MLLT3)Thr> PMID:16551973
- Msx2 (msh homeobox 2): Msx2<tm1Rilm>/Msx2<tm1Rilm> PMID:10742104

Phenotype: big ears
outer ears of a greater than normal size
Identifier: MP:0000017
Synonyms: enlarged ears; increased outer ear size; large ears; macrotia
Parent terms: is a abnormal outer ear morphology
